TBR1 (T-box brain transcription factor 1)
Homo sapiens, ChEA3 tissue library, heart

Content: genes co-expressed with the factor in samples of this tissue

Co-expressed genes (300):
OTX2, NCR1, RIMS2, GATA3, SNX6P1, MARVELD2, CLDN19, TMEM92, RUBCNL, CALML4, RP11-350G24.2, PCDH11Y, RP11-324H7.1, RPSAP48, MAGOHB, EME1, AGBL5, RP11-113I24.1, PDGFA, RPS14, RAD51, ERN2, KCTD19, KCNH5, HMGN1P38,
CMTM7, PCDH8, SNRPD1, BMP4, TRIM59, CLEC1B, MED15P9, CELF4, S100A14, GPR83, RPS3AP46, NR0B1, RPS3, PROSER2, RP11-312J18.5, ATP12A, RPL31, RPL35A, SRSF12, RP11-617J18.1, CTC-359D24.3, KMO, HPCA, FZD5, SLC19A1,
DMRTA2, DMRTA1, RUMY4, CLUL1, CTH, FOXJ1, HS3ST3A1, B3GAT2, RSPH9, SNRPB2, LYRM4, AGPAT4, RP11-356M20.2, ZNF736P9Y, RPL23AP38, GLCCI1, TMA16, CENATAC, RPL38, TMEM200B, AICDA, CENPW, RPL37, GATC, TTC22,
CLDN10, RPL23AP57, DRC12, RAB17, B3GNT4, RP11-468E2.2, UNC93A, RPL17-C18orf32, RPS27A, AP000568.2, SOX11, NALF1, C2orf15, FSCN3, CCDC59, RP11-367E12.4, PDZD7, SH2D7, RPS19, RASSF6, GCC1, PITX1, FOXP3, ARG2, BCL11B,
KCNMB4, NACA4P, RPL36A, DOC2A, RPL37A, PABPC3, CPN1, APOC1P1, EPSTI1, SLC25A48, RP11-290O12.1, SUMO2, RPL23AP31, CCDC74BP1, METAP2, SAMD11, ATP6V1C2, RPL10AP6, RP11-179A10.2, FOXQ1, SLC30A8, GS1-309P15.4, SYCE1L, RP11-758I14.3, NETO2,
RNASEK-C17orf49, TDP1, ARID3A, FAM133DP, DBF4, SNRPF, AC009245.3, CIMIP2A, HOXA13, GID8, GPR87, RAD9A, LRRC75A, MMACHC, NSUN5P2, DEGS2, LDLRAD2, AARD, SET, ZWILCH, TFAP2A, RPS23, P2RX5-TAX1BP3, GS1-393G12.13, SMAGP,
LSM8, RLN2, P2RY11, SNX22, RIPPLY1, PCDHA5, RSPO2, GPR37L1, RP1-296G17.3, YEATS4, BEX5, KLLN, EGFL8, GRIN3B, NAP1L1P3, RPS26, RPL31P11, RPL23AP61, SPMIP8, DLX5, PTRHD1, RP11-122L4.2, PRICKLE4, RPL41, HOXD13,
RPL27A, FIMP1, TSPAN6, CNTNAP2, ANO7, EPCAM, FGF8, CNTD1, GPR37, POU5F1B, MTATP8P1, PRSS16, DLX3, S100Z, RPA3, ITPRIPL1, FAM89A, TBCA, DLX4, NKAIN4, RP11-315D16.2, NOG, DUSP4, ABC7-42418200C9.1, CAPN12,
STK24, CTD-2192J16.22, RUMY1, NODAL, EEF1A1P25, RPS6KA6, BRF2, CORT, RPLP1, KCNK12, RPS29, LYPD4, RP5-928E24.4, GTF2IRD1P1, RPL34, SUPT3H, MNX1, USP43, COL6A4P2, CTSE, SLC13A2, RP11-15G8.1, RPS28, MND1, RIPPLY3,
CRH, TXNDC17, OCLN, SNRPG, CAAP1, MIS18A, EIF5AL1, ZCCHC9, SHTN1, HPGD, NUDT17, NUFIP1, RNF39, DDTL, CETN3, IGDCC3, DMRT1, PSMC1P10, TAC3, SLC6A15, CD72, CLDN22, GULP1, RPS2P7, RHNO1,
PARD6B, CATSPERH, PRAP1, RIPK2, RP11-112J1.1, PFDN4, CTB-96E2.2, NEUROD1, UQCC6, RPL23A, CXCL14, TRMT112, ZBED2, PAQR8, ISL1, NEUROD2, CCDC152, PKIB, RPL32, RP11-341N2.5, CISD2, C1orf56, TTC29, PRPF40A, PRAC1,
RPL22, CST4, SKP2, CYRIB, LSM6, DENND1A, C5orf63, RPL12P13, DPPA3, SST, AC008132.13, TMEM97, PLPPR5, RP1-190J20.2, RCN2, PTBP3, RP11-804M7.1, HS3ST1, KAAG1, NSA2, RP11-255H23.2, APOC1, TIPIN, SOX17, RPS6P22
